Organism: Homo sapiens
Source: Harmonizome dataset DISEASES Text-mining Gene-Disease Association Evidence Scores
Set type: disease
Association: gene-disease associations from automated text-mining of biomedical literature
Measurement: association by text-mining

Genes (50):
BLOC1S6, GSAP, PDE5A, BEX1, F5, OPN4, RTKN, BEX2, MTHFR, CCNDBP1, CRP, PROS1, PITX1, CASP2, POU4F2, EDA, ITGB3, OPA3, KCNK2, WDR36, SHC4, LONP1, F2, SERPINC1, THY1,
FOS, GYPC, EDN1, PAK1, OR10K2, SEMA3A, AMD1, NOS3, F8, OPTN, LIG3, IFNA1, GLB1, CNTF, CSF2, ACE, F3, F10, AIF1, SERPINE1, BDNF, RBFOX3, MYOC, PIDD1, ANXA5

Set: anterior ischemic optic neuropathy
